embryonic midgut constriction 1
Drosophila melanogaster, FlyBase phenotype annotations (phenotypic class, or the anatomical structure affected)

Third, and final, of the midgut constrictions to form, doing so during early stage 16 anterior to the midgut constriction 2.

Identifier: FBbt:00000458
Synonyms: anterior constriction
Parent terms: is a embryonic midgut constriction

Genes whose perturbation gives this phenotype (18):
- byn (brachyenteron): byn<5> PMID:10457009
- sgg (shaggy): sgg<M11> (germline clone) PMID:10559900
- trx (trithorax): trx<B11> PMID:7900984
- Antp (Antennapedia): Antp<25> PMID:9094307; Antp<25> PMID:1976087
- vn (vein): vn<10567> PMID:9649506; vn<γ4> PMID:9649506
- mor (moira): mor<unspecified> PMID:9256357
- tin (tinman): tin<EC40> PMID:7915669
- Egfr (Epidermal growth factor receptor): Egfr<f1> PMID:9649506
- Eip75B (Ecdysone-induced protein 75B): Eip75B<18> PMID:8582615
- emc (extra macrochaetae): emc<ip15> PMID:7956831
- sns (sticks and stones): sns<2> PMID:11744371; sns<23> PMID:11744371
- gbb (glass bottom boat): gbb<D8> PMID:9521913; gbb<2> PMID:10353905; gbb<D4> PMID:9521913; 1 more
- dpp (decapentaplegic): dpp<s4> PMID:8404526; dpp<s18> PMID:8404526; dpp<s25> PMID:8404526; 1 more
- rols (rolling pebbles): rols<T627> PMID:11709190
- tsh (teashirt): tsh<8> PMID:7607071
- nej (nejire): nej<3> PMID:10075933
- La (La autoantigen-like): La<PJ17> PMID:10666446
- pnt (pointed): pnt<2> PMID:9521915; pnt<Δ88> PMID:9521915
